chemical compound accumulation: increased (2,3-epoxysqualene)
Saccharomyces cerevisiae S288C, Saccharomyces Genome Database phenotype annotations

Parent terms: is a chemical compound accumulation: increased

Genes whose perturbation gives this phenotype (1):
- ERG7 (lanosterol synthase ERG7): null, classical genetics, accumulates mostly in lipid particles PMID:11706015
